Set: dlp1
Species: Homo sapiens
Database: Harmonizome dataset GeneRIF Biological Term Annotations
Set type: biological term
Association: gene-biological term associations from literature-supported statements describing functions of genes
Measurement: association by literature curation

Genes (11):
- PARK7 (Parkinsonism associated deglycase)
- DNM1L (dynamin 1L)
- BAX (BCL2 associated X, apoptosis regulator)
- LRRK2 (leucine rich repeat kinase 2)
- MAPK3 (mitogen-activated protein kinase 3)
- PDSS1 (decaprenyl diphosphate synthase subunit 1)
- MAPK1 (mitogen-activated protein kinase 1)
- PEX11B (peroxisomal biogenesis factor 11 beta)
- PDSS2 (decaprenyl diphosphate synthase subunit 2)
- SH3GLB1 (SH3 domain containing GRB2 like, endophilin B1)
- FIS1 (fission, mitochondrial 1)
